Disease: lymphoblastic lymphoma
Species: Rattus norvegicus
Database: Rat Genome Database disease ontology annotations
Description: A lymphoma that has material basis in immature malignant lymphocytes (lymphoblasts) committed to the B-cell or T-cell lineage and located in primarily lymph nodes or located in extranodal sites.
Identifier: DOID:0080147
Parent terms: is a lymphoma
Evidence codes: ISO sequence orthology

Genes annotated directly (3):
- Foxo1 (forkhead box O1): ISO PMID:17254969
- Foxo3 (forkhead box O3): ISO PMID:17254969
- Foxo4 (forkhead box O4): ISO PMID:17254969
